# mmu-miR-742-5p

Organism: Mus musculus
Source: DIANA-TarBase v9

Targets supported by HITS-CLIP (2):
Rab2a, Ddx6
